respiratory electron transport chain (mitochondrion) (M231)
Homo sapiens, Blood transcription modules (Li and others, 2014)

Genes (11):
- ATP5F1C (ATP synthase F1 subunit gamma)
- ATP5MG (ATP synthase membrane subunit g)
- COX5A (cytochrome c oxidase subunit 5A)
- NDUFA8 (NADH:ubiquinone oxidoreductase subunit A8)
- NDUFAB1 (NADH:ubiquinone oxidoreductase subunit AB1)
- NDUFB1 (NADH:ubiquinone oxidoreductase subunit B1)
- NDUFB11 (NADH:ubiquinone oxidoreductase subunit B11)
- NDUFB3 (NADH:ubiquinone oxidoreductase subunit B3)
- NDUFB4 (NADH:ubiquinone oxidoreductase subunit B4)
- NDUFS3 (NADH:ubiquinone oxidoreductase core subunit S3)
- UQCRFS1 (ubiquinol-cytochrome c reductase, Rieske iron-sulfur polypeptide 1)
